sperm axoneme assembly
Canis lupus familiaris, Gene Ontology annotations

The assembly and organization of the sperm flagellar axoneme, the bundle of microtubules and associated proteins that forms the core of the eukaryotic sperm flagellum, and is responsible for movement.

Identifier: GO:0007288
Parent terms: is a developmental process involved in reproduction; is a axoneme assembly; part of sperm flagellum assembly
Aspect: biological process
Evidence codes: IBA biological aspect of ancestor; IEA electronic annotation

Genes annotated directly: involved in, IBA (5):
CEP131 CFAP20 MEIG1 TPGS1 TTLL5

Genes annotated directly: involved in, IBA; IEA (10):
ARMC2, CFAP157, CFAP43, CFAP44, CFAP47, CFAP65, CFAP97D1, DRC9, SPEF2, TTC12

Genes annotated directly: involved in, IEA (12):
- A0A8I3RSS6
- BBOF1 (basal body orientation factor 1)
- CCDC146 (coiled-coil domain containing 146)
- CFAP206 (cilia and flagella associated protein 206)
- DNAH1 (dynein axonemal heavy chain 1)
- DNAH12 (dynein axonemal heavy chain 12)
- DNAH3 (dynein axonemal heavy chain 3)
- DRC7 (dynein regulatory complex subunit 7)
- MNS1 (meiosis specific nuclear structural 1)
- SPAG6 (sperm associated antigen 6)
- TBC1D21 (TBC1 domain family member 21)
- ZMYND12 (zinc finger MYND-type containing 12)
